SOX2 (SRY-box transcription factor 2)
Homo sapiens, ChEA3 tissue library, breast

Content: genes co-expressed with the factor in samples of this tissue

Co-expressed genes (300):
SLC9A2, ADAMTS19, SPTSSB, TLK2, LMBR1, NECAB1, SACK1B, EPHA7, APPBP2, NMD3, ISOC1, DCDC2, FTSJ3, B3GALNT1, NRCAM, LYPD1, RPS6KB1, RAB15, SMARCD2, HEATR6, CHD6, ZSWIM5, TRIM37, GFRA1, PRPF6,
FBP1, GAPVD1, MID2, BCAS3, DSCAM, GNA14, UPK2, DHX40, SYNJ2BP, INTS2, ZNF572, CAPN9, UGDH, PSMD6, ATP9A, SYT10, OSR2, H3C6, TUBD1, RGS9BP, CLDN9, TRIQK, SIX4, PPM1D, GID8,
SYTL5, TRIM24, TMED8, HS6ST3, NCOA3, TBX2, RP11-382A20.3, ADRA2C, BRIP1, SMIM14, PRMT6, ZNF217, TM7SF2, USP32, VSIG10, ALDH5A1, CALCR, MREG, FAM120AOS, DCAF7, SAMD15, MED13, MTMR4, COIL, CDC50B,
RBAK, PPP1R3D, EIF4B, CSDE1, CACNG4, HMGN1, RP3-382I10.7, LARGE1, ADCY1, SULF2, WWOX, FOXA1, GSTZ1, RXRA, PDE8A, CXXC5, RP11-110F24.1, PCDHA11, LPCAT1, SYTL2, VHL, RAB3D, EPHA6, DDX6, LGALS3,
TCFL5, CNNM1, TMEM150C, ASB7, CCDC170, LSM14B, SKA2, FAM106DP, CYB561, TBC1D30, SLC7A2, IREB2, CERS2, NT5C2, ZNF12, GATA2, BMP7, EMP2, LRRC37A16P, TOP2B, SLC37A1, ZNF75D, C2orf15, SMG8, SPOPL,
NELFCD, FRAT2, C17orf58, KRT18, SH3BP5, RPL7A, MSX2, GRHL2, MYO5C, NR2F2, RHOBTB3, SLC35A1, PRRT3, AKR1E2, AKT1, FLVCR2, TMEM205, CEP15, MAZ, TMEM64, TPTE, METRNL, CENPB, UPK3B, BCAS2,
PLPPR5, HMGCLL1, HES6, PFDN4, ZMYND11, ZSCAN5B, BOD1, THEM6, ZNF512B, DDX43, EEF1A2, HIPK1, DYNLL2, MRPL10, BAGE2, STRBP, PARD6B, PEDS1, FGFR3, DOLPP1, PKIA, ZFP1, EML1, KDM5B, CCDC47,
VAPB, ZNF627, DYNC2I2, DIDO1, CFAP206, ILDR1, TLE1, THOC7, PRKAR1A, ZBTB42, FAM217B, NBEA, ARHGAP12, ZDHHC12, ZDHHC20, RDX, EPB41L5, ATMIN, SUPT4H1, CAMSAP1, NOL11, HCN2, SDK1, RNF32, SIKE1,
FAM174B, RAB22A, SKIC8, TSPYL1, TANC2, RPS17, AK7, EPCAM, NET1, DPY19L4, UCK1, AC008069.2, NRBP1, RNF139, RPL12, GPR143, SPRING1, TUBA5P, PRELID3B, RMND5B, SCCPDH, AP1M2, AP4B1, LRRC10B, C14orf93,
IRS1, HENMT1, ABHD2, CCDC117, IGDCC3, KLHL36, NRIP1, KBTBD7, BAMBI, RNF223, SHROOM2, PRICKLE2, AVL9, FUT9, NRAS, RP11-269G24.7, ZNRF1, GTF2IP4, SETDB1, TOGARAM1, MEX3B, HTR1E, HECTD1, SPPL2A, ZNF433,
SLC6A14, MOAP1, DPM1, CASTOR2, RABGAP1, STX17, ZNF48, CBX1, H3-3B, KLHDC2, CLTC, ZNF687, RP11-40A7.2, DMXL2, BAG5, VTI1B, SLC25A24, CASTOR3P, FREM2, GPR27, NANS, CHURC1, DNAJC22, MBD4, ZNF564,
TATDN1, PLCB1, SAPCD2, PPP6R3, PCMTD2, GPER1, YTHDF1, OSBPL2, SLC24A3, ZFP62, SULT2B1, PPP4C, SLC35C1, UPK1A, TRPM7, PIERCE1, GDF11, MB21D2, TACO1, SLC25A38, CTCF, RPS26P49, HAUS4, ATP8B1, PCDHA6
